Set: actin organization biogenesis variant WBPhenotype:0001587
Species: Caenorhabditis elegans
Database: WormEnrichr library RNAi Phenotypes WormBase 2018
Set type: genes associated with a phenotype

Genes (14):
- arx-2 (Actin-related protein 2)
- cdc-42 (Cell division control protein 42 homolog)
- ketn-1 (Kettin homolog)
- lev-11 (Levamisole resistant protein 11;Tropomyosin;Tropomyosin isoforms a/b/d/f;Tropomyosin isoforms c/e)
- M117.3 (14-3-3 domain-containing protein)
- par-5 (14-3-3 domain-containing protein;14-3-3-like protein 1)
- pat-3 (Integrin beta pat-3)
- pfn-2 (Profilin-2)
- sma-1 (Spectrin beta chain)
- unc-45 (UNC-45/Cro1/She4 central domain-containing protein)
- unc-60 (Actin-depolymerizing factor 2)
- unc-94 (Tropomodulin)
- wsp-1 (CRIB domain-containing protein)
- zoo-1 (Tight junction protein ZO-1)
